# increased triglyceride lipase activity

Organism: Mus musculus
Source: Mouse Genome Informatics, Mammalian Phenotype annotations of single-gene genotypes

greater ability to catalyze the reaction: triacylglycerol + H2O = diacylglycerol + a fatty acid anion

Genes whose perturbation gives this phenotype (1):
- G0s2 (G0/G1 switch gene 2): G0s2<tm1Jgte>/G0s2<tm1Jgte> PMID:25381555

Further genes annotated to more specific terms (4):
Angptl3, Angptl8, Gm15441, Angptl4

Identifier: MP:0011581
Synonyms: increased butyrinase activity; increased cacordase activity; increased capalase L; increased glycerol ester hydrolase activity; increased glycerol-ester hydrolase activity; increased heparin releasable hepatic lipase
Parent terms: is a abnormal triglyceride lipase activity
Child terms with annotated genes: increased lipoprotein lipase activity (4)
